M16.75 Cell death
Homo sapiens, BloodGen3 blood transcription modules

Module aggregate: A17
Method: co-expression across 16 blood transcriptome conditions

Genes (30):
ALG13, ARL6IP1, ASB7, ATP9B, BCLAF3, DFFA, DNMT3A, HCCS, HMGB1, LILRB1, LOC646897, HS.541685, HS.543842, MAPRE3, MCFD2, NFAM1, NSL1, OR2H2, POLH, PPP2R5C, RHBDL2, SENP5, SMAD5, SRGAP3, TASL, TPK1,
ULK2, UTP23, VWA5A, WDR44
